Organism: Mus musculus
Source: Alliance of Genome Resources curated wild-type expression
Aspect: anatomical structure

Genes expressed here (329):
- Plscr1: (TS23, RNA in situ) PMID:21267068
- Mapkapk3: (TS23, RNA in situ) PMID:21267068
- Adh1: (TS26, RNA in situ)
- Myh11: (TS28, RNA in situ); (TS23, RNA in situ)
- Krt23: (TS26, RNA in situ)
- Glb1l2: (TS23, RNA in situ) PMID:21267068
- Nr1h4: (TS23, RNA in situ)
- Col6a3: (TS23, RNA in situ)
- Eral1: (TS23, RNA in situ)
- Klhdc7a: (TS23, RNA in situ) PMID:21267068
- Got2: (TS26, RNA in situ)
- Cyp7b1: (TS23, RNA in situ) PMID:21267068
- Pcbd1 (pterin 4 alpha carbinolamine dehydratase/dimerization cofactor of hepatocyte nuclear factor 1 alpha (TCF1) 1): (TS23, RNA in situ) PMID:21267068
- Gulp1: (TS21, RNA in situ); (TS23, RNA in situ)
- Krt8: (TS23, RNA in situ) PMID:21267068; (TS26, RNA in situ)
- Rhbg (Rh family B glycoprotein): (TS28, RNA in situ)
- Efemp2: (TS28, knock-in reporter)
- Pdzk1ip1 (PDZK1 interacting protein 1): (TS23, RNA in situ) PMID:21267068
- Meis1: (TS23, RNA in situ)
- Gsdmc: (TS28, RNA in situ)
- Hpgd: (TS23, RNA in situ)
- Dsg2: (TS23, RNA in situ) PMID:21267068
- Alx1: (TS23, RNA in situ)
- Aldh9a1: (TS26, RNA in situ)
- Anxa11: (TS26, RNA in situ)
- Ano1: (TS23, RNA in situ); (TS23, RNA in situ) PMID:21267068
- Col23a1: (TS23, RNA in situ)
- Ube4b: (TS26, RNA in situ)
- Gsta4: (TS28, RNA in situ); (TS26, RNA in situ)
- Slc14a1: (TS28, RNA in situ); (TS26, RNA in situ)
- Mmrn1: (TS23, RNA in situ)
- Olfml3: (TS26, RNA in situ); (TS23, RNA in situ) PMID:21267068; 2 more
- Rbm47: (TS26, RNA in situ); (TS23, RNA in situ) PMID:21267068
- Col14a1: (TS23, RNA in situ)
- Ms4a6b: (TS23, RNA in situ)
- Ttr (transthyretin): (TS28, RNA in situ)
- A4galt: (TS23, RNA in situ) PMID:21267068
- Phlda1: (TS23, RNA in situ) PMID:21267068
- Pax8 (paired box 8): (TS23, RNA in situ)
- Npy2r (neuropeptide Y receptor Y2): (TS23, RNA in situ)
- Hand1: (TS23, RNA in situ)
- Pid1: (TS21, RNA in situ); (TS23, RNA in situ)
- Ccnd1: (TS23, RNA in situ)
- Trpv1: (TS28, immunohistochemistry) PMID:16142452
- Susd2: (TS23, RNA in situ)
- Rcc1: (TS26, RNA in situ)
- Rarb: (TS26, RNA in situ)
- Ly6g2: (TS23, RNA in situ) PMID:21267068
- Gas6: (TS23, RNA in situ) PMID:21267068
- Elavl1: (TS23, RNA in situ)
- 9230104K21Rik: (TS23, RNA in situ)
- Myl9: (TS23, RNA in situ); (TS28, RNA in situ)
- Aldh1a3: (TS26, RNA in situ)
- Id3: (TS24, RNA in situ) PMID:8922523
- Lig1: (TS26, RNA in situ)
- Kcna5: (TS23, RNA in situ) PMID:21267068
- Ptbp3: (TS23, RNA in situ) PMID:21267068
- Gja3: (TS26, RNA in situ)
- Wnt4: (TS23, RNA in situ); (TS25, RNA in situ)
- Snai2: (TS23, RNA in situ)
- Slc22a6: (TS28, RNA in situ)
- Grk5: (TS28, knock-in reporter)
- Marveld2: (TS23, RNA in situ) PMID:21267068
- Egr1: (TS23, RNA in situ)
- Scn8a (sodium channel, voltage-gated, type VIII, alpha): (TS23, RNA in situ) PMID:21267068
- Sfi1 (Sfi1 homolog, spindle assembly associated (yeast)): (TS26, RNA in situ)
- Zfp7: (TS26, RNA in situ)
- Tgfbr1: (TS28, knock-in reporter)
- Vcan: (TS23, RNA in situ)
- Slc40a1: (TS28, knock-in reporter)
- Slc25a5: (TS26, RNA in situ)
- Npr3: (TS23, RNA in situ)
- Rap1gap: (TS23, RNA in situ) PMID:21267068
- Vav3: (TS23, RNA in situ) PMID:21267068
- Id1: (TS24, RNA in situ) PMID:8922523; (TS23, RNA in situ)
- Slc4a8: (TS23, RNA in situ) PMID:21267068
- Capg: (TS23, RNA in situ)
- Nanog: (TS26, RT-PCR) PMID:16313224; (TS26, northern) PMID:16313224
- Casp4: (TS23, RNA in situ)
- Wscd1: (TS23, RNA in situ) PMID:21267068
- Foxi1: (TS28, RNA in situ)
- Myct1: (TS23, RNA in situ)
- Ttc36: (TS23, RNA in situ)
- Psca: (TS28, RNA in situ) PMID:11238029
- Igsf5: (TS23, RNA in situ) PMID:21267068; (TS26, RNA in situ)
- Hook2: (TS23, RNA in situ) PMID:21267068
- Ca3 (carbonic anhydrase 3): (TS23, RNA in situ) PMID:21267068
- Scnn1g: (TS26, RNA in situ)
- Tgm2: (TS23, RNA in situ) PMID:21267068
- Plekha5: (TS23, RNA in situ) PMID:21267068
- Tpbg: (TS23, RNA in situ) PMID:21267068
- Mgst1: (TS26, RNA in situ); (TS23, RNA in situ) PMID:21267068
- Tgm5: (TS23, RNA in situ)
- Slc52a3: (TS23, RNA in situ)
- Mtmr2: (TS28, knock-in reporter)
- Clu: (TS28, RNA in situ); (TS26, RNA in situ)
- Kcnk1: (TS28, RNA in situ)
- Hoxb6: (TS23, RNA in situ) PMID:21267068
- Gsdmc4: (TS23, RNA in situ)
- Mif: (TS26, RNA in situ)
- Cds1: (TS23, RNA in situ) PMID:21267068
- Pla2g2f: (TS28, RNA in situ); (TS26, RNA in situ)
- Cldn8: (TS28, RNA in situ); (TS23, RNA in situ); 2 more
- Gsdmc2: (TS28, RNA in situ); (TS23, RNA in situ)
- Stard4: (TS23, RNA in situ)
- Nr2f2: (TS23, RNA in situ)
- Frk: (TS23, RNA in situ) PMID:21267068
- Upk3a: (TS23, RNA in situ)
- Aadat: (TS23, RNA in situ) PMID:21267068
- Jak2: (TS23, RNA in situ) PMID:21267068
- Fgfr2: (TS26, RNA in situ)
- Mgp: (TS23, RNA in situ)
- Dnm3os: (TS23, RNA in situ)
- Gna14: (TS26, RNA in situ)
- Dsp: (TS23, RNA in situ) PMID:21267068
- Gria4: (TS23, RNA in situ); (TS21, RNA in situ)
- Tmem176a: (TS23, RNA in situ) PMID:21267068
- F3: (TS23, RNA in situ) PMID:21267068
- Plekha1: (TS26, RNA in situ)
- Zfp87: (TS28, RNA in situ)
- Brme1: (TS23, RNA in situ) PMID:21267068
- Rbbp7: (TS23, RNA in situ) PMID:21267068
- Khsrp: (TS23, RNA in situ)
- Sprr1a: (TS23, RNA in situ) PMID:21267068
- Foxi2: (TS23, RNA in situ)
- Ppp1r3c: (TS23, RNA in situ) PMID:21267068; (TS23, RNA in situ)
- Nipal3: (TS23, RNA in situ) PMID:21267068
- Col9a1: (TS23, RNA in situ)
- Cd9: (TS23, RNA in situ) PMID:21267068
- Ptn: (TS23, RNA in situ)
- Ptprj: (TS23, RNA in situ) PMID:21267068
- Ephb4: (TS24, RNA in situ) PMID:7478528
- Ifit1 (interferon-induced protein with tetratricopeptide repeats 1): (TS26, RNA in situ); (TS28, RNA in situ)
- Col5a2: (TS23, RNA in situ)
- Pkd1: (TS25, RNA in situ) PMID:10213389
- H2-T10: (TS23, RNA in situ) PMID:21267068
- Mal: (TS23, RNA in situ) PMID:21267068; (TS26, RNA in situ); 1 more
- Acta2: (TS23, immunohistochemistry) PMID:12399320; (TS24, immunohistochemistry) PMID:12399320; 1 more
- Hpn: (TS23, RNA in situ) PMID:21267068
- Sorl1 (sortilin-related receptor, LDLR class A repeats-containing): (TS26, RNA in situ); (TS23, RNA in situ) PMID:21267068
- Dach1: (TS23, RNA in situ) PMID:21267068
- Prrx1: (TS23, RNA in situ)
- Aqp6: (TS28, RNA in situ)
- Hapln1 (hyaluronan and proteoglycan link protein 1): (TS23, RNA in situ)
- Cd24a (CD24a antigen): (TS23, RNA in situ)
- Ltbp1 (latent transforming growth factor beta binding protein 1): (TS23, RNA in situ)
- H2-T22: (TS23, RNA in situ) PMID:21267068
- Ptch2: (TS28, knock-in reporter)
- Epb41l2: (TS23, RNA in situ) PMID:21267068
- Calb1: (TS23, immunohistochemistry)
- Lama5: (TS26, RNA in situ); (TS23, RNA in situ) PMID:21267068
- Gss: (TS26, RNA in situ)
- Sod1 (superoxide dismutase 1, soluble): (TS25, RNA in situ) PMID:17786570
- Fgf20: (TS23, RNA in situ)
- Ccdc198: (TS23, RNA in situ) PMID:21267068
- Grhl1: (TS23, RNA in situ) PMID:16831572
- Mfap2: (TS23, RNA in situ)
- Bach2os: (TS23, RNA in situ)
- Mtmr7: (TS23, RNA in situ)
- Nfs1: (TS23, RNA in situ)
- Grhl3: (TS23, RNA in situ) PMID:16831572
- Ehbp1l1: (TS23, RNA in situ)
- Csnk1a1: (TS26, RNA in situ)
- Gclm: (TS24, RNA in situ) PMID:11933164
- Mocs2: (TS28, knock-in reporter) PMID:27138983
- Gata2: (TS28, RNA in situ); (TS26, RNA in situ)
- B4galt6: (TS23, RNA in situ) PMID:21267068
- Brpf1: (TS25, knock-in reporter) PMID:24646517
- Dcn: (TS28, RNA in situ)
- Tmprss13: (TS28, knock-in reporter)
- Shh: (TS27, RNA in situ) PMID:12399320
- Gstm2: (TS28, RNA in situ); (TS26, RNA in situ)
- Depp1: (TS28, RNA in situ)
- Tmprss2: (TS28, RNA in situ) PMID:11169526; (TS23, RNA in situ) PMID:21267068
- Aqp1 (aquaporin 1): (TS28, immunohistochemistry); (TS23, immunohistochemistry)
- Upk1b: (TS23, RNA in situ)
- Cdh11: (TS23, RNA in situ)
- Cfh: (TS28, RNA in situ)
- Prr15l: (TS23, RNA in situ) PMID:21267068
- Stc1 (stanniocalcin 1): (TS23, RNA in situ) PMID:21267068
- Adgrg1: (TS23, RNA in situ) PMID:21267068; (TS26, RNA in situ)
- Cdh1: (TS26, RNA in situ)
- Aff3: (TS23, RNA in situ)
- Fosl2: (TS23, immunohistochemistry) PMID:7700631; (TS23, RNA in situ) PMID:21267068; 1 more
- Calca: (TS28, immunohistochemistry) PMID:16142452
- Ehf: (TS23, RNA in situ)
- Fzd1: (TS28, knock-in reporter)
- Uchl1: (TS28, knock-in reporter)
- Cldn7: (TS23, RNA in situ) PMID:21267068
- Acaa1b: (TS23, RNA in situ)
- Klhl14: (TS23, RNA in situ) PMID:21267068
- Fzd8: (TS28, knock-in reporter)
- Pou3f1: (TS23, RNA in situ)
- Dzip1: (TS23, RNA in situ)
- Gart: (TS26, RNA in situ)
- Mfap4: (TS23, RNA in situ); (TS21, RNA in situ)
- Ccnd2: (TS26, RNA in situ)
- Cntn1 (contactin 1): (TS23, RNA in situ) PMID:21267068
- Tgfbi (transforming growth factor, beta induced): (TS23, RNA in situ)
- Tmod3: (TS26, RNA in situ)
- Scnn1b: (TS23, RNA in situ)
- Id2: (TS24, RNA in situ) PMID:8922523; (TS23, RNA in situ)
- Pgf: (TS23, RNA in situ)
- Eps8l2: (TS26, RNA in situ)
- Tpm2: (TS23, RNA in situ); (TS28, RNA in situ)
- S1pr3: (TS21, RNA in situ); (TS23, RNA in situ)
- Bmp4: (TS27, RNA in situ) PMID:12399320
- Ctnna1: (TS26, RNA in situ)
- Slc25a44: (TS28, RNA in situ)
- Nid2: (TS23, RNA in situ)
- Hoxd3: (TS23, RNA in situ) PMID:21267068
- Lix1: (TS23, RNA in situ)
- Dpp6: (TS23, RNA in situ) PMID:21267068
- AA986860: (TS26, RNA in situ)
- Sparc (secreted acidic cysteine rich glycoprotein): (TS23, RNA in situ)
- Ppm1l: (TS26, RNA in situ)
- Mt1: (TS26, RNA in situ)
- Celsr2: (TS28, knock-in reporter)
- Gabarapl1: (TS23, RNA in situ) PMID:21267068
- Rcsd1: (TS23, RNA in situ) PMID:21267068
- Sncaip: (TS23, RNA in situ)
- Zeb2: (TS26, RNA in situ)
- Cd2ap: (TS28, RNA in situ); (TS26, RNA in situ)
- Esrrg: (TS27, immunohistochemistry) PMID:21138943; (TS26, immunohistochemistry) PMID:21138943
- Tacstd2 (tumor-associated calcium signal transducer 2): (TS23, RNA in situ) PMID:21267068
- Hhex: (TS23, RNA in situ)
- Axl: (TS28, knock-in reporter)
- Tgfb1i1: (TS23, RNA in situ)
- Epb41l5 (erythrocyte membrane protein band 4.1 like 5): (TS23, RNA in situ) PMID:21267068
- Hs6st1: (TS23, RNA in situ) PMID:21267068
- Clmn: (TS23, RNA in situ) PMID:21267068
- Nebl: (TS23, RNA in situ)
- Col4a1 (collagen, type IV, alpha 1): (TS26, RNA in situ)
- Prxl2a: (TS23, RNA in situ) PMID:21267068
- Wfdc2: (TS23, RNA in situ)
- Gsk3b: (TS28, knock-in reporter)
- Gstt3: (TS23, RNA in situ) PMID:21267068
- Hoxa10 (homeobox A10): (TS23, RNA in situ)
- Mycl: (TS23, RNA in situ) PMID:8657155
- Gclc (glutamate-cysteine ligase, catalytic subunit): (TS23, RNA in situ) PMID:21267068; (TS24, RNA in situ) PMID:11933164; 1 more
- Emb: (TS23, RNA in situ) PMID:21267068
- Me2 (malic enzyme 2, NAD(+)-dependent, mitochondrial): (TS23, RNA in situ)
- Kremen1: (TS26, RNA in situ)
- Slc12a2: (TS28, RNA in situ)
- Gabrp: (TS28, knock-in reporter)
- Uqcrh: (TS26, RNA in situ)
- Lmbr1l: (TS28, knock-in reporter)
- Lgals1 (lectin, galactose binding, soluble 1): (TS23, RNA in situ)
- Spp1: (TS28, RNA in situ); (TS23, RNA in situ)
- Prickle2 (prickle planar cell polarity protein 2): (TS21, RNA in situ); (TS23, RNA in situ)
- Peg3: (TS23, RNA in situ)
- Tpi1: (TS26, RNA in situ)
- Dspp: (TS21, immunohistochemistry) PMID:16937369
- Tes: (TS23, RNA in situ)
- Dact2: (TS23, RNA in situ) PMID:21267068; (TS22, RNA in situ) PMID:16881060
- Tnnc1: (TS23, RNA in situ) PMID:21267068
- C4bp: (TS23, RNA in situ) PMID:21267068
- Tshz3: (TS23, RNA in situ); (TS21, RNA in situ)
- Pdgfra: (TS26, RNA in situ); (TS23, RNA in situ)
- Cldn6 (claudin 6): (TS23, RNA in situ)
- Nedd9: (TS23, RNA in situ) PMID:21267068
- Krt7: (TS28, RNA in situ); (TS26, RNA in situ)
- Ywhaq: (TS23, RNA in situ)
- Hoxa11 (homeobox A11): (TS23, RNA in situ)
- Ptch1: (TS27, RNA in situ); (TS27, RNA in situ) PMID:12399320; 2 more
- Sema5a: (TS21, RNA in situ); (TS23, RNA in situ)
- Col3a1: (TS23, RNA in situ)
- Papss2: (TS23, RNA in situ)
- Adamts5: (TS23, RNA in situ); (TS28, knock-in reporter)
- Sdc4: (TS23, RNA in situ) PMID:21267068
- Ldha: (TS26, RNA in situ)
- Tgfb2: (TS23, RNA in situ)
- Dact1: (TS23, RNA in situ); (TS21, RNA in situ)
- Esrra: (TS28, knock-in reporter)
- Nampt: (TS23, RNA in situ)
- Sema3c: (TS26, RNA in situ)
- Ptpro: (TS23, RNA in situ)
- Anxa9: (TS23, RNA in situ) PMID:21267068
- Syisl: (TS23, RNA in situ)
- Spint2: (TS23, RNA in situ) PMID:21267068
- Mrap: (TS23, RNA in situ) PMID:21267068
- Sostdc1: (TS23, RNA in situ) PMID:21267068
- Ap1m2: (TS26, RNA in situ)
- Gpc3: (TS23, RNA in situ)
- Tmtc2: (TS23, RNA in situ) PMID:21267068
- Cdk13: (TS28, knock-in reporter) PMID:31440507
- Map3k1 (mitogen-activated protein kinase kinase kinase 1): (TS23, RNA in situ) PMID:21267068
- Ezr: (TS23, RNA in situ) PMID:21267068
- Tcf21 (transcription factor 21): (TS23, RNA in situ)
- Aldoa: (TS26, RNA in situ)
- Emilin1 (elastin microfibril interfacer 1): (TS26, RNA in situ); (TS23, RNA in situ)
- Cyp4a10: (TS23, RNA in situ)
- Parm1: (TS23, RNA in situ) PMID:21267068
- C1qbp: (TS23, RNA in situ)
- Notum: (TS23, RNA in situ) PMID:21267068
- Frmd5: (TS23, RNA in situ) PMID:21267068
- Cacna1c: (TS28, knock-in reporter)
- Igf1: (TS21, RNA in situ); (TS23, RNA in situ)
- Adgre5: (TS28, knock-in reporter)
- Lix1l (Lix1-like): (TS23, RNA in situ)
- Niban1: (TS23, RNA in situ)
- Mapkapk2: (TS28, knock-in reporter)
- Map3k7 (mitogen-activated protein kinase kinase kinase 7): (TS26, RNA in situ)
- Pde8b: (TS26, RNA in situ)
- Bmp5: (TS21, RNA in situ) PMID:7958439
- Krt18: (TS26, RNA in situ); (TS28, RNA in situ); 1 more
- Thy1: (TS23, RNA in situ) PMID:21267068
- Spink1 (serine peptidase inhibitor, Kazal type 1): (TS21, knock-in reporter) PMID:18386042
- Gsr: (TS26, RNA in situ)
- Irf6: (TS23, RNA in situ) PMID:21267068
- Kmt2e: (TS23, RNA in situ)
- Tnfrsf21: (TS23, RNA in situ) PMID:21267068
- Ppm1f: (TS28, knock-in reporter)
- Gja1: (TS23, RNA in situ)
- Cgref1: (TS23, RNA in situ)
- Rassf9: (TS23, RNA in situ) PMID:21267068
- Eya4: (TS23, RNA in situ)
- Adipor2: (TS28, knock-in reporter)
- Col18a1: (TS23, RNA in situ)
- Slc6a2 (solute carrier family 6 (neurotransmitter transporter, noradrenalin), member 2): (TS28, RNA in situ)
- Csrp1: (TS26, RNA in situ); (TS28, RNA in situ); 1 more
- Pla2g4a: (TS23, RNA in situ) PMID:21267068
- Foxa1: (TS26, immunohistochemistry) PMID:15567715; (TS23, immunohistochemistry) PMID:15567715; 1 more
- Rassf7: (TS23, RNA in situ) PMID:21267068
- 0610005C13Rik: (TS23, RNA in situ)
- Lrp2: (TS23, immunohistochemistry)
- Myc: (TS23, RNA in situ)
- Vldlr: (TS23, RNA in situ)
- Actc1 (actin, alpha, cardiac muscle 1): (TS28, RNA in situ); (TS26, RNA in situ)

Further genes annotated to more specific terms (43):
- Acvrl1 (activin A receptor, type II-like 1)
- Adgrb2 (adhesion G protein-coupled receptor B2)
- Adgrg6 (adhesion G protein-coupled receptor G6)
- Arc (activity regulated cytoskeletal-associated protein)
- Atp8a1 (ATPase phospholipid transporting 8A1)
- Capn5 (calpain 5)
- Capn7 (calpain 7)
- Cck (cholecystokinin)
- Col16a1 (collagen, type XVI, alpha 1)
- Col6a1 (collagen, type VI, alpha 1)
- Dkk2 (dickkopf WNT signaling pathway inhibitor 2)
- Dmbt1 (deleted in malignant brain tumors 1)
- Gabbr1 (gamma-aminobutyric acid type B receptor subunit 1)
- Glud1 (glutamate dehydrogenase 1)
- Gsn (gelsolin)
- Itgav (integrin alpha V)
- Iws1 (IWS1, SUPT6 interacting protein)
- Lats2 (large tumor suppressor 2)
- Lyve1 (lymphatic vessel endothelial hyaluronan receptor 1)
- Ostf1 (osteoclast stimulating factor 1)
- Pax2 (paired box 2)
- Pdgfa (platelet derived growth factor, alpha)
- Ppm1g (protein phosphatase 1G (formerly 2C), magnesium-dependent, gamma isoform)
- Psap (prosaposin)
- Ptger1 (prostaglandin E receptor 1 (subtype EP1))
- Rgs2 (regulator of G-protein signaling 2)
- Rgs4 (regulator of G-protein signaling 4)
- Rpe65 (retinal pigment epithelium 65)
- Scin (scinderin)
- Sema6c (sema domain, transmembrane domain (TM), and cytoplasmic domain, (semaphorin) 6C)
- Serpinf1 (serine (or cysteine) peptidase inhibitor, clade F, member 1)
- Slc16a7 (solute carrier family 16 (monocarboxylic acid transporters), member 7)
- Slc25a3 (solute carrier family 25 (mitochondrial carrier, phosphate carrier), member 3)
- Slc9a6 (solute carrier family 9 (sodium/hydrogen exchanger), member 6)
- Sox11 (SRY (sex determining region Y)-box 11)
- Sox12 (SRY (sex determining region Y)-box 12)
- Sox4 (SRY (sex determining region Y)-box 4)
- Stx2 (syntaxin 2)
- Stx3 (syntaxin 3)
- Stxbp2 (syntaxin binding protein 2)
- Tbx18 (T-box18)
- Upk3b (uroplakin 3B)
- Zbtb7a (zinc finger and BTB domain containing 7a)

Structure: renal pelvis
Identifier: EMAPA:17948
Parent terms: part of metanephros
Child terms with annotated genes: pelvic urothelial lining (112); perihilar interstitium (92); pelvic smooth muscle (83); renal papilla (51)
